small GTPase binding
Candida parapsilosis CDC317, Gene Ontology annotations

Binding to a small monomeric GTPase.

Identifier: GO:0031267
Parent terms: is a GTPase binding
Aspect: molecular function
Evidence codes: IEA electronic annotation

Genes annotated directly: enables, IEA (10):
CPAR2_212290, BNR1, NMD5, BNI1, CPAR2_106230, CPAR2_107390, CRM1, CPAR2_700760, CPAR2_208280, MTR10
